EEF2K (eukaryotic elongation factor 2 kinase)
Homo sapiens, KEA3, mentha library

Content: binding partners from mentha

Interacting proteins (27):
- ACACA (acetyl-CoA carboxylase alpha)
- ACADVL (acyl-CoA dehydrogenase very long chain)
- ACTR2 (actin related protein 2)
- ALB (albumin)
- BTRC (beta-transducin repeat containing E3 ubiquitin protein ligase)
- CALR (calreticulin)
- CCNB1 (cyclin B1)
- CDK1 (cyclin dependent kinase 1)
- DENR (density regulated re-initiation and release factor)
- EEF2 (eukaryotic translation elongation factor 2)
- EIF4A3 (eukaryotic translation initiation factor 4A3)
- ELAVL1 (ELAV like RNA binding protein 1)
- EZR (ezrin)
- FBXW11 (F-box and WD repeat domain containing 11)
- FKBP6 (FKBP prolyl isomerase family member 6 (inactive))
- METAP2 (methionyl aminopeptidase 2)
- PA2G4 (proliferation-associated 2G4)
- RAE1 (ribonucleic acid export 1)
- RPS6KA1 (ribosomal protein S6 kinase A1)
- RPS6KB1 (ribosomal protein S6 kinase B1)
- RPS6KB2 (ribosomal protein S6 kinase B2)
- SKP1 (S-phase kinase associated protein 1)
- SRP14 (signal recognition particle 14)
- SRP9 (signal recognition particle 9)
- TP53RK (TP53 regulating kinase)
- UBE3C (ubiquitin protein ligase E3C)
- WDFY3 (WD repeat and FYVE domain containing 3)
